Rhinovirus B VP4
Homo sapiens, Enrichr library Virus-Host PPI P-HIPSTer 2020

Set type: human proteins that interact, or are predicted to interact, with a virus or viral protein
Resource: http://phipster.org/

Genes (9):
- ATM (ATM serine/threonine kinase)
- NMT1 (N-myristoyltransferase 1)
- SFN (stratifin)
- YWHAB (tyrosine 3-monooxygenase/tryptophan 5-monooxygenase activation protein beta)
- YWHAE (tyrosine 3-monooxygenase/tryptophan 5-monooxygenase activation protein epsilon)
- YWHAG (tyrosine 3-monooxygenase/tryptophan 5-monooxygenase activation protein gamma)
- YWHAH (tyrosine 3-monooxygenase/tryptophan 5-monooxygenase activation protein eta)
- YWHAQ (tyrosine 3-monooxygenase/tryptophan 5-monooxygenase activation protein theta)
- YWHAZ (tyrosine 3-monooxygenase/tryptophan 5-monooxygenase activation protein zeta)
